# box C/D methylation guide snoRNP complex binding

Organism: Sus scrofa
Source: Gene Ontology annotations
Aspect: molecular function
Evidence codes: IBA biological aspect of ancestor; IEA electronic annotation

Binding to a box C/D methylation guide snoRNP complex.

Genes annotated directly (1):
- NOPCHAP1 (NOP protein chaperone 1): enables, IBA; IEA

Identifier: GO:0062064
Parent terms: is a snoRNP binding
